Organism: Homo sapiens
Source: Enrichr library PheWeb 2019
Set type: genes mapped to variants associated with a trait
Resource: http://pheweb.sph.umich.edu/

Genes (24):
PIK3CG, VAV2, ADGRB3, ICA1, PIK3C3, LMTK2, CCSER2, APH1B, PCDH7, RORA, GABRG2, ADAM12, PODXL, NEGR1, KALRN, ALPK2, MKLN1, CCDC85C, TSPAN9, NFIB, IMPG1, ACOX2, PCCA, C8orf34

Gene list: Voice disturbance
